SPATA13 (Homo sapiens): relations recorded in curated interaction databases

SPATA13 interacts with APC (IntAct) [PMID 17145773, 17599059]; ARHGEF4 (IntAct) [PMID 17145773]; ATF2 (BIND) [PMID 15546613]; CDC42 (IntAct/BioGRID) [PMID 17145773, 32203420]; CEBPB (BIND) [PMID 16054042]; CEBPG (BIND) [PMID 16054042]; DIRAS1 (BioGRID) [PMID 33961781]; E2F1 (BIND) [PMID 11799067]; E2F4 (BIND) [PMID 11799067, 15525513, 15782160]; GALK1 (IntAct/BioGRID) [PMID 27107012]; GLDC (IntAct/BioGRID) [PMID 28514442, 33961781]; JUN (BIND) [PMID 15546613]; KHDRBS1 (BioGRID) [PMID 22745667]; KIF14 (BioGRID) [PMID 31586073]; LARP7 (BioGRID) [PMID 29845934]; MYC (BIND) [PMID 15944709]; NRF1 (BIND) [PMID 15525513]; POLR2A (BIND) [PMID 15899964]; RAC1 (IntAct) [PMID 17145773]; RBL2 (BIND) [PMID 15525513]; SFN (IntAct) [PMID 36931259]; TAF1 (BIND) [PMID 15899964]; TOP3B (BioGRID) [PMID 35748872]; VIRMA (BioGRID) [PMID 29507755]; YTHDC1 (BioGRID) [PMID 34048709].
SPATA13 interacts with YWHAB (IntAct/BioGRID) [PMID 28514442, 33961781]; YWHAE (IntAct/BioGRID) [PMID 28514442, 33961781, 36931259]; YWHAG (IntAct/BioGRID) [PMID 28514442, 33961781]; YWHAH (IntAct/BioGRID) [PMID 28514442, 33961781]; YWHAQ (IntAct/BioGRID) [PMID 28514442, 33961781]; YWHAZ (IntAct/BioGRID) [PMID 28514442, 33961781].